positive regulation of hepatic stellate cell migration
Homo sapiens, Gene Ontology annotations

Any process that increases the frequency, rate or extent of hepatic stellate cell migration.

Identifier: GO:0061870
Parent terms: is a positive regulation of fibroblast migration; is a regulation of hepatic stellate cell migration
Regulates: positively regulates hepatic stellate cell migration
Aspect: biological process
Evidence codes: IEA electronic annotation

Genes annotated directly (2):
- ACTA2 (actin alpha 2, smooth muscle): involved in, IEA
- AKAP12 (A-kinase anchoring protein 12): involved in, IEA
